Pyruvate Decarboxylase E1 Component Deficiency (PDHE1 Deficiency)
Rattus norvegicus, SMPDB, Enrichment Map gene sets

Identifier: SMP0000334
Note: members projected from human orthologs

Genes (18):
Acaca, Acat1, Acot12, Acss2, Acyp1, Akr1b1, Aldh2, Dlat, Dld, Glo1, Grhpr, Hagh, Ldhd, Mdh1, Pc, Pck1, Pdhb, Pklr
